# edema

Organism: Mus musculus
Source: Mouse Genome Informatics, Mammalian Phenotype annotations of single-gene genotypes

an accumulation of an excessive amount of watery fluid in cells or intercellular tissues

Genes whose perturbation gives this phenotype (356):
- Cdkn1c: Cdkn1c<tm1.1(KOMP)Vlcg>/Cdkn1c<+>; Cdkn1c<tm1.1(KOMP)Vlcg>/Cdkn1c<tm1.1(KOMP)Vlcg>
- Nkx2-5: Nkx2-5<tm1Wehi>/Nkx2-5<tm1Wehi> PMID:7628699
- Tuba1a: Tuba1a<em1Rstot>/Tuba1a<em1Rstot> PMID:31386652; Tuba1a<em2Rstot>/Tuba1a<em2Rstot> PMID:31386652; Tuba1a<em1(IMPC)Bay>/Tuba1a<em1(IMPC)Bay>
- Sufu: Sufu<rgsc2062>/Sufu<rgsc2062> PMID:25760946
- Fkrp: Fkrp<tm1Scbr>/Fkrp<tm1Scbr> PMID:19155270
- Mks1: Mks1<tm1a(EUCOMM)Wtsi>/Mks1<tm1a(EUCOMM)Wtsi> PMID:23870131
- Osr1: Osr1<tm2.1Jian>/Osr1<tm2.1Jian> PMID:21462293
- Slc35d1: Slc35d1<tm2b(EUCOMM)Hmgu>/Slc35d1<tm2b(EUCOMM)Hmgu>
- Mlc1: Mlc1<tm1(tetO)Kftnk>/Mlc1<tm1(tetO)Kftnk> PMID:27748972
- Psph: Psph<tm1.1(KOMP)Vlcg>/Psph<tm1.1(KOMP)Vlcg>
- Mirc55: Mirc55<tm1.1Eno>/Mirc55<tm1.1Eno> PMID:18694565
- Fah (fumarylacetoacetate hydrolase): Fah<em1(IMPC)Mbp>/Fah<em1(IMPC)Mbp>
- Itgb4: Itgb4<tm1Son>/Itgb4<tm1Son> PMID:8673140
- Pknox1: Pknox1<Gt(OST71835)Lex>/Pknox1<Gt(OST71835)Lex> PMID:16847320
- Bmi1: Bmi1<tm1.1(KOMP)Vlcg>/Bmi1<+>; Bmi1<tm1.1(KOMP)Vlcg>/Bmi1<tm1.1(KOMP)Vlcg>
- Dnmt3b: Dnmt3b<em1(IMPC)Mbp>/Dnmt3b<em1(IMPC)Mbp>
- Kmt2b: Kmt2b<Gena263>/Kmt2b<tm1Afst> PMID:23826075
- Naa50 (N(alpha)-acetyltransferase 50, NatE catalytic subunit): Naa50<em1(IMPC)Mbp>/Naa50<+>
- Zfp260: Zfp260<tm1b(NCOM)Mfgc>/Zfp260<tm1b(NCOM)Mfgc>
- Pkp2: Pkp2<tm1Wbm>/Pkp2<tm1Wbm> PMID:15479741
- Egfl7: Egfl7<Gt(OST80956)Lex>/Egfl7<Gt(OST80956)Lex> PMID:17626061
- Ggnbp2 (gametogenetin binding protein 2): Ggnbp2<tm1b(KOMP)Wtsi>/Ggnbp2<+>; Ggnbp2<tm1b(KOMP)Wtsi>/Ggnbp2<tm1b(KOMP)Wtsi>
- Ctsa: Ctsa<tm1Adz>/Ctsa<tm1Adz> PMID:7590240
- Megf8: Megf8<tm1.1Ddg>/Megf8<tm1.1Ddg> PMID:24052814; Megf8<Gt(G037A09)Wrst>/Megf8<Gt(G037A09)Wrst> PMID:24052814
- Hhat: Hhat<Tg(TFAP2A-cre)1Will>/Hhat<Tg(TFAP2A-cre)1Will> PMID:23055936
- Nprl3: Nprl3<tm1.1Drhi>/Nprl3<tm1.1Drhi> PMID:22538705
- Cnot9: Cnot9<m1Tc>/Cnot9<m1Tc> PMID:22384391
- Stxbp1 (syntaxin binding protein 1): Stxbp1<tm1b(EUCOMM)Hmgu>/Stxbp1<tm1b(EUCOMM)Hmgu>
- T: T<34H>/T<+> PMID:10835400
- Six1: Six1<em1(IMPC)Mbp>/Six1<em1(IMPC)Mbp>; Six1<em1(IMPC)Mbp>/Six1<+>
- Prdm6: Prdm6<tm1.2Jrld>/Prdm6<tm1.2Jrld> PMID:24278461
- Zeb1: Zeb1<tm1.2Mpst>/Zeb1<tm1.2Mpst> PMID:28176446
- Ltb4r1: Ltb4r1<tm1Tksh>/Ltb4r1<tm1Tksh> PMID:23624557
- Slc4a11: Slc4a11<tm1.1Jrcy>/Slc4a11<tm1.1Jrcy> PMID:23813972
- Svep1: Svep1<tm1b(EUCOMM)Hmgu>/Svep1<tm1b(EUCOMM)Hmgu>; Svep1<tm1b(EUCOMM)Hmgu>/Svep1<tm1b(EUCOMM)Hmgu> PMID:27892606
- gpg3: gpg3/gpg3 PMID:19235720
- Cxcr4 (C-X-C motif chemokine receptor 4): Cxcr4<em1(IMPC)Mbp>/Cxcr4<em1(IMPC)Mbp>
- Tm2d3: Tm2d3<em1(IMPC)J>/Tm2d3<em1(IMPC)J>
- Scx (scleraxis scleraxis bHLH transcription factor): Scx<tm1.1(KOMP)Vlcg>/Scx<tm1.1(KOMP)Vlcg>
- Ift52: Ift52<em1(IMPC)Bay>/Ift52<em1(IMPC)Bay>
- Dlg5: Dlg5<tm1b(EUCOMM)Wtsi>/Dlg5<tm1b(EUCOMM)Wtsi>
- Ccbe1: Ccbe1<tm1Lex>/Ccbe1<tm1Lex> PMID:21778431; Ccbe1<tm1Mlkn>/Ccbe1<tm1Mlkn> PMID:23426945; Ccbe1<em1(IMPC)Mbp>/Ccbe1<em1(IMPC)Mbp>
- Fuz: Fuz<Gt(AN0439)Wtsi>/Fuz<Gt(AN0439)Wtsi> PMID:19877275; Fuz<em1(IMPC)Mbp>/Fuz<em1(IMPC)Mbp>
- Chy2: Chy2/Chy2<+>
- Efnb1: Efnb1<tm1.1Rha>/Efnb1<tm1.1Rha> PMID:12919674
- L3mbtl3 (L3MBTL3 histone methyl-lysine binding protein): L3mbtl3<em2(IMPC)Tcp>/L3mbtl3<+>; L3mbtl3<em2(IMPC)Tcp>/L3mbtl3<em2(IMPC)Tcp>
- Ngf: Ngf<tm1.1Blhe>/Ngf<+> PMID:23091165
- Esrp1: Esrp1<em1(IMPC)Mbp>/Esrp1<+>; Esrp1<em1(IMPC)Mbp>/Esrp1<em1(IMPC)Mbp>
- Map3k4: Map3k4<byg>/Map3k4<byg> PMID:19753101
- Fgd1: Fgd1<em1(IMPC)Tcp>/Y
- Top2b: Top2b<em1(IMPC)Mbp>/Top2b<em1(IMPC)Mbp>
- Eif4b: Eif4b<em1(IMPC)J>/Eif4b<em1(IMPC)J>
- Rcn3: Rcn3<tm1b(EUCOMM)Hmgu>/Rcn3<tm1b(EUCOMM)Hmgu>
- Pkd1l1: Pkd1l1<rks>/Pkd1l1<rks> PMID:21307093
- Vps36: Vps36<em1(IMPC)J>/Vps36<em1(IMPC)J>
- Fzd4: Fzd4<tm1.1(KOMP)Vlcg>/Fzd4<tm1.1(KOMP)Vlcg>
- Tmem100: Tmem100<tm1e.1(KOMP)Wtsi>/Tmem100<tm1e.1(KOMP)Wtsi>
- Gys1: Gys1<em1(IMPC)Bay>/Gys1<em1(IMPC)Bay>
- Tmem131: Tmem131<em1(IMPC)J>/Tmem131<em1(IMPC)J>
- Tll1: Tll1<tm1Dgr>/Tll1<tm1Dgr> PMID:10331975
- Tie1: Tie1<tm1Jpa>/Tie1<tm1Jpa> PMID:8846781; Tie1<tm1Scba>/Tie1<tm1Scba> PMID:20223757; Tie1<tm1.1Scba>/Tie1<tm1.1Scba> PMID:20223757; 3 more
- Pdgfra: Pdgfra<tm2Sor>/Pdgfra<tm2Sor> PMID:9226440; Pdgfra<tm1Sor>/Pdgfra<tm1Sor> PMID:9226440; Pdgfra<tm12.1Sor>/Pdgfra<+> PMID:19217431
- Cacna1s: Cacna1s<mdg>/Cacna1s<mdg> PMID:14300095; Cacna1s<tm1.1(KOMP)Vlcg>/Cacna1s<tm1.1(KOMP)Vlcg>
- Pfdn5: Pfdn5<tm1b(EUCOMM)Wtsi>/Pfdn5<tm1b(EUCOMM)Wtsi>
- Rgl1: Rgl1<em1(IMPC)Mbp>/Rgl1<em1(IMPC)Mbp>
- Calcrl: Calcrl<tm1Kmca>/Calcrl<tm1Kmca> PMID:18097475
- Mycn: Mycn<tm1Jrt>/Mycn<tm1Par> PMID:8287798
- Man2c1: Man2c1<tm1.1Tbec>/Man2c1<tm1.1Tbec> PMID:24550399
- Dzip1l: Dzip1l<em1(IMPC)J>/Dzip1l<em1(IMPC)J>
- Xpo4: Xpo4<em1(IMPC)Tcp>/Xpo4<em1(IMPC)Tcp>
- Kif7: Kif7<tm1.2Hui>/Kif7<tm1.2Hui> PMID:19549984; Kif7<tm1Lex>/Kif7<tm1Lex> PMID:19592253
- Degs1: Degs1<em1(IMPC)Mbp>/Degs1<em1(IMPC)Mbp>
- Tab1: Tab1<tm1.1Mis>/Tab1<tm1.1Mis> PMID:18693278
- Gli3: Gli3<Xt-J>/Gli3<Xt-J> PMID:8387379; Gli3<Xt-J>/Gli3<Xt-J> PMID:9268579; Gli3<Xt-3H>/Gli3<Xt-3H> PMID:5806166; 1 more
- Jarid2: Jarid2<jumonji>/Jarid2<jumonji> PMID:7758946; Jarid2<jumonji>/Jarid2<jumonji> PMID:9376320; Jarid2<Gt(ROSA)1Gel>/Jarid2<Gt(ROSA)1Gel> PMID:10807864; 1 more
- Mut1293: Mut1293/Mut1293
- Ryk: Ryk<em1(IMPC)Mbp>/Ryk<em1(IMPC)Mbp>
- am: am/am
- Acvr1: Acvr1<tm1Emsh>/Acvr1<+> PMID:22508565
- Adamts6: Adamts6<em1(IMPC)Mbp>/Adamts6<em1(IMPC)Mbp>
- Cd151: Cd151<tm1Lka>/Cd151<tm1Lka> PMID:18787104
- Cdh5: Cdh5<tm1.1Ics>/Cdh5<tm1.1Ics> PMID:24858856
- Zfp503: Zfp503<em1(IMPC)Mbp>/Zfp503<em1(IMPC)Mbp>; Zfp503<em1(IMPC)Mbp>/Zfp503<+>
- Sfmbt2: Sfmbt2<em1(IMPC)Mbp>/Sfmbt2<+>
- Hacd1: Hacd1<em1(IMPC)Mbp>/Hacd1<+>; Hacd1<em1(IMPC)Mbp>/Hacd1<em1(IMPC)Mbp>
- Flna: Flna<Dilp2>/Y PMID:16825286; Flna<tm1.2Caw>/Y PMID:17172441; Flna<tm1.2Caw>/Flna<+> PMID:17172441
- Ptgds: Ptgds<tm1Ohy>/Ptgds<tm1Ohy> PMID:23624557
- Ssr1: Ssr1<Gt(ble-lacZl)16Brr>/Ssr1<Gt(ble-lacZl)16Brr> PMID:17015483; Ssr1<em1(IMPC)Mbp>/Ssr1<em1(IMPC)Mbp>
- Laptm4b (lysosomal-associated protein transmembrane 4B): Laptm4b<tm1e.1(KOMP)Wtsi>/Laptm4b<tm1e.1(KOMP)Wtsi>
- Chy10: Chy10/Chy10<+>
- Hoxa13: Hoxa13<tm1.1Mrc>/Hoxa13<tm1.1Mrc> PMID:18483557
- Igf2r: Igf2r<tm2Arge>/Igf2r<+> PMID:8806828; Igf2r<tm1Arge>/Igf2r<+> PMID:8806828; Igf2r<tm2Arge>/Igf2r<tm2Arge> PMID:8806828; 1 more
- Wdcp: Wdcp<em1(IMPC)Bay>/Wdcp<em1(IMPC)Bay>
- Dbf: Dbf/Dbf PMID:9062079
- Bag6: Bag6<tm1Pmc>/Bag6<tm1Pmc> PMID:16287848
- Rxra: Rxra<tm2Ipc>/Rxra<tm4.1Ipc> PMID:11171393; Rxra<tm4.1Ipc>/Rxra<tm4.1Ipc> PMID:11171393
- Commd9: Commd9<Gt(AQ0362)Wtsi>/Commd9<Gt(AQ0362)Wtsi> PMID:26553930
- Chy9: Chy9/Chy9<+>
- Rb1: Rb1<tm1Brd>/Rb1<tm1Brd> PMID:1406932
- Gbe1: Gbe1<m1Yty>/Gbe1<m1Yty> PMID:21075835
- Tcf21: Tcf21<em1(IMPC)Mbp>/Tcf21<+>; Tcf21<em1(IMPC)Mbp>/Tcf21<em1(IMPC)Mbp>
- Pkdcc: Pkdcc<em1(IMPC)Mbp>/Pkdcc<em1(IMPC)Mbp>
- Ybx1 (Y box protein 1): Ybx1<tm1Tuch>/Ybx1<tm1Tuch> PMID:17082189
- Zfp462: Zfp462<em1(IMPC)Tcp>/Zfp462<em1(IMPC)Tcp>
- Cdk4 (cyclin dependent kinase 4): Cdk4<tm1b(NCOM)Mfgc>/Cdk4<tm1b(NCOM)Mfgc>
- Nmnat2: Nmnat2<em1(IMPC)Mbp>/Nmnat2<em1(IMPC)Mbp>
- Casr (calcium-sensing receptor): Casr<tm1b(KOMP)Mbp>/Casr<+>
- Dnah11: Dnah11<lrm3>/Dnah11<lrm3> PMID:19235720; Dnah11<lrm5>/Dnah11<lrm5> PMID:19235720
- Ubxn2a: Ubxn2a<tm1b(EUCOMM)Hmgu>/Ubxn2a<tm1b(EUCOMM)Hmgu>
- Slc25a20: Slc25a20<tm1a(EUCOMM)Wtsi>/Slc25a20<tm1a(EUCOMM)Wtsi>
- Atmin: Atmin<gpg6>/Atmin<gpg6> PMID:19235720; Atmin<gpg6>/Atmin<gpg6> PMID:25294941; Atmin<m1H>/Atmin<m1H> PMID:25294941; 1 more
- Sass6: Sass6<em1(IMPC)Bay>/Sass6<em1(IMPC)Bay>
- Memo1: Memo1<tm1b(EUCOMM)Wtsi>/Memo1<tm1b(EUCOMM)Wtsi>
- Usb1: Usb1<em1(IMPC)Bay>/Usb1<em1(IMPC)Bay>
- Ptov1: Ptov1<em1(IMPC)Bay>/Ptov1<em1(IMPC)Bay>
- Vegfa: Vegfa<tm1.1Nagy>/Vegfa<tm1.1Nagy> PMID:10952892
- Pip5k1c: Pip5k1c<tm1b(KOMP)Wtsi>/Pip5k1c<tm1b(KOMP)Wtsi>
- Slc12a5: Slc12a5<em1(IMPC)Mbp>/Slc12a5<em1(IMPC)Mbp>
- oed: oed/oed PMID:173621
- Ipo9: Ipo9<em1(IMPC)Bay>/Ipo9<em1(IMPC)Bay>
- Slc8a1: Slc8a1<m51207Hubr>/Slc8a1<m51207Hubr> PMID:21302256
- Plvap: Plvap<tm1.2Rvst>/Plvap<tm1.2Rvst> PMID:23237953; Plvap<tm1e(EUCOMM)Hmgu>/Plvap<tm1e(EUCOMM)Hmgu> PMID:22782339
- Myh10: Myh10<em1(IMPC)J>/Myh10<em1(IMPC)J>; Myh10<ehc>/Myh10<ehc> PMID:29084269
- Champ1 (chromosome alignment maintaining phosphoprotein 1): Champ1<em1(IMPC)Mbp>/Champ1<+>; Champ1<em1(IMPC)Mbp>/Champ1<em1(IMPC)Mbp>
- Actg1: Actg1<tm1.1(KOMP)Vlcg>/Actg1<tm1.1(KOMP)Vlcg>
- Adm: Adm<tm1Unc>/Adm<tm1Unc> PMID:18097475
- Tbc1d32: Tbc1d32<em1(IMPC)J>/Tbc1d32<em1(IMPC)J>
- Nek8: Nek8<tm1Bei>/Nek8<tm1Bei> PMID:23274954
- Tm2d2: Tm2d2<em1(IMPC)Bay>/Tm2d2<em1(IMPC)Bay>
- Smarcd2: Smarcd2<tm1.1(KOMP)Vlcg>/Smarcd2<tm1.1(KOMP)Vlcg>; Smarcd2<tm1.1(KOMP)Vlcg>/Smarcd2<+>
- Dhrs3: Dhrs3<tm1(NCOM)Mfgc>/Dhrs3<tm1(NCOM)Mfgc> PMID:24733397
- Mrtfb: Mrtfb<Gt(RRJ478)Byg>/Mrtfb<Gt(RRJ478)Byg> PMID:15951419
- Cbfb: Cbfb<tm1Spe>/Cbfb<tm1Spe> PMID:8929538
- Ptger3: Ptger3<tm1Sna>/Ptger3<tm1Sna> PMID:23624557
- Rasa3: Rasa3<tm1Shiw>/Rasa3<tm1Shiw> PMID:17179160
- Nt5e: Nt5e<tm1Lft>/Nt5e<tm1Lft> PMID:15583013
- Inpp5e: Inpp5e<tm1.1(KOMP)Vlcg>/Inpp5e<tm1.1(KOMP)Vlcg>
- F2r: F2r<tm2Cgh>/F2r<tm2Cgh> PMID:20152175
- Ccdc186: Ccdc186<em1(IMPC)Mbp>/Ccdc186<em1(IMPC)Mbp>
- Abca12: Abca12<em1(IMPC)J>/Abca12<em1(IMPC)J>
- Szt2: Szt2<em1(IMPC)Bay>/Szt2<em1(IMPC)Bay>
- Usp1: Usp1<tm1.1Ada>/Usp1<tm1.1Ada> PMID:19217432
- gpg2: gpg2/gpg2 PMID:19235720
- Tm9sf3: Tm9sf3<em1(IMPC)Mbp>/Tm9sf3<em1(IMPC)Mbp>
- Slc40a1: Slc40a1<ffe>/Slc40a1<ffe> PMID:17289807
- Inpp5a: Inpp5a<em1(IMPC)Tcp>/Inpp5a<+>; Inpp5a<em1(IMPC)Tcp>/Inpp5a<em1(IMPC)Tcp>
- Rpl10a: Rpl10a<em2Mbar>/Rpl10a<em2Mbar> PMID:36123354
- Nabp2: Nabp2<tm1b(KOMP)Wtsi>/Nabp2<tm1b(KOMP)Wtsi>
- Ctrb1 (chymotrypsinogen B1): Ctrb1<em1Toth>/Ctrb1<em1Toth> PMID:30076839
- Dnal1: Dnal1<tm1.1(KOMP)Vlcg>/Dnal1<tm1.1(KOMP)Vlcg>
- Sugp1 (SURP and G patch domain containing 1): Sugp1<em1(IMPC)Mbp>/Sugp1<+>
- Fbn2: Fbn2<timon>/Fbn2<timon> PMID:29208648
- Sox18: Sox18<Ra>/Sox18<Ra>; Sox18<Ra-Op>/Sox18<+>; Sox18<Ra-Op>/Sox18<Ra-Op> PMID:19429912; 2 more
- Wdr35: Wdr35<yeti>/Wdr35<yeti> PMID:21473986
- Zfp91: Zfp91<em1(IMPC)Tcp>/Zfp91<em1(IMPC)Tcp>
- Psen1: Psen1<tm1.1(KOMP)Vlcg>/Psen1<tm1.1(KOMP)Vlcg>; Psen1<tm1.1(KOMP)Vlcg>/Psen1<+>
- Erf: Erf<tm1Gmav>/Erf<tm1Gmav> PMID:17502352
- Pnn: Pnn<tm1Sps>/Pnn<tm1Sps> PMID:17654715
- Wdfy3: Wdfy3<em1(IMPC)Mbp>/Wdfy3<em1(IMPC)Mbp>; Wdfy3<Tn(pb-Act-RFP)1.1Zhu>/Wdfy3<Tn(pb-Act-RFP)1.1Zhu> PMID:30428088
- Gne: Gne<em1(IMPC)Mbp>/Gne<+>
- fh: fh/fh PMID:405279
- Aurkb: Aurkb<tm1.2Mama>/Aurkb<tm2.2Mama> PMID:21613325
- Slc39a8: Slc39a8<tm1.2Mrl>/Slc39a8<tm1.2Mrl> PMID:29337306
- Zmym2: Zmym2<em1(IMPC)Bay>/Zmym2<em1(IMPC)Bay>
- Strn3: Strn3<tm1b(KOMP)Wtsi>/Strn3<tm1b(KOMP)Wtsi>
- Stag1: Stag1<em1(IMPC)Mbp>/Stag1<em1(IMPC)Mbp>
- Chd7: Chd7<Whi>/Chd7<+> PMID:16207732
- Tns2: Tns2<nph>/Tns2<nph> PMID:2523501
- Dync2i1: Dync2i1<Tn(pb-Act-RFP)1.1Zhu>/Dync2i1<Tn(pb-Act-RFP)1.1Zhu> PMID:37228654
- Med13l: Med13l<em1(IMPC)Mbp>/Med13l<em1(IMPC)Mbp>
- Ryr1: Ryr1<tm1Slh>/Ryr1<tm1Slh> PMID:16284304
- Hand2 (heart and neural crest derivatives expressed 2): Hand2<tm1Dsr>/Hand2<tm1Dsr> PMID:10804186
- Ctbp2: Ctbp2<em1(IMPC)Bay>/Ctbp2<em1(IMPC)Bay>
- Clec1b: Clec1b<tm1.2Arte>/Clec1b<tm1.2Arte> PMID:22186994
- gpg5: gpg5/gpg5 PMID:19235720
- Ptges: Ptges<tm1Aki>/Ptges<tm1Aki> PMID:23624557
- Cep135: Cep135<em1(IMPC)J>/Cep135<em1(IMPC)J>
- Dhcr7: Dhcr7<em1(IMPC)Mbp>/Dhcr7<em1(IMPC)Mbp>
- Cyrib: Cyrib<tm1b(KOMP)Wtsi>/Cyrib<tm1b(KOMP)Wtsi>
- Casq2: Casq2<tm1b(KOMP)Wtsi>/Casq2<tm1b(KOMP)Wtsi>
- Snx3: Snx3<tm1.1(KOMP)Vlcg>/Snx3<tm1.1(KOMP)Vlcg>
- Tgfbr3: Tgfbr3<em1(IMPC)Mbp>/Tgfbr3<em1(IMPC)Mbp>
- Hoxb: Hoxb<tm1Brd>/Hoxb<tm1Brd> PMID:10885747
- Epo: Epo<tm1Jae>/Epo<tm1Jae> PMID:10409505
- Ddx3x: Ddx3x<tm1.2Lyou>/Ddx3x<+> PMID:27179789
- Opa1: Opa1<M1Bewi>/Opa1<M1Bewi> PMID:17314202
- Pkd2: Pkd2<lrm4>/Pkd2<lrm4> PMID:19235720; Pkd2<lrm4>/Pkd2<lrm4> PMID:21307093
- Adgrg6: Adgrg6<tm1Apr>/Adgrg6<tm1Apr> PMID:21124978
- Tmem115: Tmem115<tm1.1(KOMP)Vlcg>/Tmem115<tm1.1(KOMP)Vlcg>
- Sptan1: Sptan1<em1(IMPC)Mbp>/Sptan1<em1(IMPC)Mbp>
- Intu: Intu<tm1.2Aliu>/Intu<tm1.2Aliu> PMID:20067783
- Hmox1: Hmox1<em1(IMPC)Mbp>/Hmox1<+>
- Eif4enif1: Eif4enif1<em1(IMPC)Tcp>/Eif4enif1<em1(IMPC)Tcp>
- Ptges2: Ptges2<tm1Kymm>/Ptges2<tm1Kymm> PMID:23624557
- Hhex: Hhex<tm1Cwb>/Hhex<tm1Cwb> PMID:15459110
- Jup: Jup<tm1.1(KOMP)Vlcg>/Jup<tm1.1(KOMP)Vlcg>
- Cnr1: Cnr1<tm1.1(KOMP)Vlcg>/Cnr1<+>; Cnr1<tm1.1(KOMP)Vlcg>/Cnr1<tm1.1(KOMP)Vlcg>
- Pkd1: Pkd1<tm1Rsa>/Pkd1<tm1Rsa> PMID:11593033; Pkd1<m1Bei>/Pkd1<m1Bei> PMID:11818962; Pkd1<tm1Ggg>/Pkd1<tm2.1Ggg> PMID:15579506; 6 more
- Mecom: Mecom<tm2.2Aspe>/Mecom<tm2.2Aspe> PMID:24586749
- Arid1b (AT-rich interaction domain 1B): Arid1b<em1(IMPC)Tcp>/Arid1b<em1(IMPC)Tcp>
- gpg1: gpg1/gpg1 PMID:19235720
- Smad5: Smad5<tm1Zuk>/Smad5<tm1Zuk> PMID:10079226
- Fermt3: Fermt3<tm1b(KOMP)Wtsi>/Fermt3<tm1b(KOMP)Wtsi>
- Abi1: Abi1<tm1Pen>/Abi1<tm1Pen> PMID:21173240
- Gja1: Gja1<tm1Kdr>/Gja1<tm1Kdr> PMID:7892609
- Gnas: Gnas<Oedsml>/Gnas<+> PMID:15273687; Gnas<tm4Lsw>/Gnas<+> PMID:15883378
- Robo2: Robo2<em1(IMPC)Mbp>/Robo2<em1(IMPC)Mbp>
- Kctd3: Kctd3<em1(IMPC)Tcp>/Kctd3<em1(IMPC)Tcp>
- Phgdh: Phgdh<tm1b(KOMP)Wtsi>/Phgdh<tm1b(KOMP)Wtsi>
- Rap1gds1: Rap1gds1<tm1Ytk>/Rap1gds1<tm1Ytk> PMID:10793158
- Ift172: Ift172<tm1Lmgd>/Ift172<tm1Lmgd> PMID:18930042; Ift172<tm2b(EUCOMM)Hmgu>/Ift172<tm2b(EUCOMM)Hmgu>
- Prox1: Prox1<tm1Gco>/Prox1<tm1Gco> PMID:10499794; Prox1<tm1Gco>/Prox1<+> PMID:10499794; Prox1<tm4.1Gco>/Prox1<tm4.1Gco> PMID:20360386
- Myh8: Myh8<em1(IMPC)Tcp>/Myh8<em1(IMPC)Tcp>
- Cilk1: Cilk1<tm1a(KOMP)Mbp>/Cilk1<tm1a(KOMP)Mbp> PMID:24853502
- Myb: Myb<tm1b(KOMP)Wtsi>/Myb<tm1b(KOMP)Wtsi>
- Fgb: Fgb<tm1.1(KOMP)Vlcg>/Fgb<+>; Fgb<tm1.1(KOMP)Vlcg>/Fgb<tm1.1(KOMP)Vlcg>
- Rock1: Rock1<tm1b(NCOM)Mfgc>/Rock1<tm1b(NCOM)Mfgc>
- Fkbp1a: Fkbp1a<tm1Zuk>/Fkbp1a<tm1Zuk> PMID:9461216
- Dynll1: Dynll1<Gt(EUCE0287d04)Hmgu>/Dynll1<Gt(EUCE0287d04)Hmgu> PMID:25294941
- Dlx3: Dlx3<em1(IMPC)Mbp>/Dlx3<+>
- Tulp3: Tulp3<hhkr>/Tulp3<hhkr> PMID:19223390; Tulp3<hhkr>/Tulp3<tm1Jng> PMID:19223390; Tulp3<tm1b(EUCOMM)Hmgu>/Tulp3<tm1b(EUCOMM)Hmgu> PMID:30799240
- Pard3: Pard3<tm1.1Shoh>/Pard3<tm1.1Shoh> PMID:16510507
- Aff4: Aff4<em1(IMPC)Mbp>/Aff4<em1(IMPC)Mbp>
- Lrrc8a: Lrrc8a<tm1.1(KOMP)Vlcg>/Lrrc8a<tm1.1(KOMP)Vlcg>
- Nog (noggin): Nog<tm1Amc>/Nog<tm1Amc> PMID:16598734; Nog<em1(IMPC)Mbp>/Nog<+>
- Flt4: Flt4<Chy>/Flt4<+> PMID:20697430; Flt4<tm1.2Yhe>/Flt4<tm1.2Yhe> PMID:20697430; Flt4<Chy>/Flt4<Chy> PMID:20697430
- Gata4: Gata4<tm1Sho>/Gata4<tm1Sho> PMID:11297508
- Gxylt1: Gxylt1<em1(IMPC)Bay>/Gxylt1<em1(IMPC)Bay>
- Srsf10: Srsf10<tm1Jalm>/Srsf10<tm1Jalm> PMID:19386262
- Atp13a1: Atp13a1<em1(IMPC)Tcp>/Atp13a1<em1(IMPC)Tcp>
- Cep97: Cep97<tm1.1(KOMP)Vlcg>/Cep97<tm1.1(KOMP)Vlcg>
- Bbs1: Bbs1<em1(IMPC)Mbp>/Bbs1<+>; Bbs1<em1(IMPC)Mbp>/Bbs1<em1(IMPC)Mbp>
- Baiap2: Baiap2<tm1b(KOMP)Wtsi>/Baiap2<tm1b(KOMP)Wtsi>
- Hpgds: Hpgds<tm1Urad>/Hpgds<tm1Urad> PMID:23624557
- Glrb: Glrb<spa>/Glrb<spa> PMID:4323808
- Ttl: Ttl<tm1b(EUCOMM)Wtsi>/Ttl<tm1b(EUCOMM)Wtsi>
- Mia3: Mia3<tm1Lex>/Mia3<tm1Lex> PMID:21606205
- Ptpn12: Ptpn12<tm1b(NCOM)Mfgc>/Ptpn12<tm1b(NCOM)Mfgc>
- Med31: Med31<l11Jus15>/Med31<l11Jus15> PMID:12955145; Med31<l11Jus15>/Med31<l11Jus15> PMID:20347762
- Uggt1: Uggt1<em1(IMPC)Mbp>/Uggt1<em1(IMPC)Mbp>; Uggt1<em1(IMPC)Mbp>/Uggt1<+>
- Chy12: Chy12/Chy12<+>
- Eef1d: Eef1d<em1(IMPC)Mbp>/Eef1d<+>; Eef1d<em1(IMPC)Mbp>/Eef1d<em1(IMPC)Mbp>
- Dock1: Dock1<tm1Jfco>/Dock1<tm1Jfco> PMID:20829512; Dock1<tm1.1Ysfk>/Dock1<tm1.1Ysfk> PMID:20829512
- Tbxa2r: Tbxa2r<tm1Sna>/Tbxa2r<tm1Sna> PMID:23624557
- Arhgap31: Arhgap31<em1(IMPC)Bay>/Arhgap31<em1(IMPC)Bay>
- Ywhaz: Ywhaz<tm1b(EUCOMM)Hmgu>/Ywhaz<+>; Ywhaz<tm1b(EUCOMM)Hmgu>/Ywhaz<tm1b(EUCOMM)Hmgu>
- Pam: Pam<tm1Jep>/Pam<tm1Jep> PMID:16225857
- Crim1: Crim1<tm1.1Dpen>/Crim1<tm1.1Dpen> PMID:22511315
- Pdlim3: Pdlim3<tm1Krc>/Pdlim3<tm1Krc> PMID:11329061
- Maf: Maf<em1(IMPC)Mbp>/Maf<em1(IMPC)Mbp>
- Gfi1b: Gfi1b<tm1Sho>/Gfi1b<tm1Sho> PMID:11825872
- mt-Co1: mt-Co1<m1Jiha> PMID:18276892
- Rab34 (RAB34, member RAS oncogene family): Rab34<tm1b(EUCOMM)Hmgu>/Rab34<tm1b(EUCOMM)Hmgu>
- Nfatc1: Nfatc1<tm1Mak>/Nfatc1<tm1Mak> PMID:9515963; Nfatc1<tm1Glm>/Nfatc1<tm1Glm> PMID:9515964
- gpg4: gpg4/gpg4 PMID:19235720
- Pigq: Pigq<tm2b(EUCOMM)Wtsi>/Pigq<tm2b(EUCOMM)Wtsi>
- Chy13: Chy13/Chy13<+>
- Grb2: Grb2<tm2Paw>/Grb2<tm2Paw> PMID:11369229
- Ranbp1: Ranbp1<tm1b(KOMP)Wtsi>/Ranbp1<tm1b(KOMP)Wtsi>
- Nphs1 (nephrosis 1, nephrin): Nphs1<tm1Ktry>/Nphs1<tm1Ktry> PMID:11136707
- Cand1: Cand1<em1(IMPC)Mbp>/Cand1<+>; Cand1<em1(IMPC)Mbp>/Cand1<em1(IMPC)Mbp>
- Adam19: Adam19<Gt(Betageo)1Bbl>/Adam19<Gt(Betageo)1Bbl> PMID:14673146
- Anapc15: Anapc15<tm1.1(KOMP)Vlcg>/Anapc15<tm1.1(KOMP)Vlcg>
- Plec: Plec<em1(IMPC)Bay>/Plec<em1(IMPC)Bay>
- Dpf2: Dpf2<tm1b(EUCOMM)Hmgu>/Dpf2<tm1b(EUCOMM)Hmgu>
- Fgf15 (fibroblast growth factor 15): Fgf15<tm1.1(KOMP)Vlcg>/Fgf15<tm1.1(KOMP)Vlcg>
- Slc4a4: Slc4a4<tm1.1Slin>/Slc4a4<tm1.1Slin> PMID:21228764
- Nf1: Nf1<tm1Fcr>/Nf1<tm1Fcr> PMID:7926784; Nf1<tm1Fcr>/Nf1<tm1.1Par> PMID:11297510
- Chy8: Chy8/Chy8<+>
- Mmachc: Mmachc<tm1.1(NCOM)Mfgc>/Mmachc<tm1.1(NCOM)Mfgc>
- Chrnb1: Chrnb1<em1(IMPC)Bay>/Chrnb1<em1(IMPC)Bay>
- Cited2: Cited2<tm1Jpmb>/Cited2<tm1Jpmb> PMID:11823447; Cited2<tm1Bha>/Cited2<+> PMID:18440989
- Nosip: Nosip<em1(IMPC)Tcp>/Nosip<em1(IMPC)Tcp>
- Pbx1: Pbx1<tm1Mlc>/Pbx1<tm1Mlc> PMID:21982646
- Ncor2: Ncor2<em1(IMPC)Mbp>/Ncor2<em1(IMPC)Mbp>
- Cnnm2: Cnnm2<tm1.1(KOMP)Vlcg>/Cnnm2<tm1.1(KOMP)Vlcg>
- Sstr4: Sstr4<tm1Szo>/Sstr4<tm1Szo> PMID:19622729
- Galc: Galc<twi>/Galc<twi> PMID:6306338
- Alg10: Alg10b<tm1.1(KOMP)Vlcg>/Alg10b<tm1.1(KOMP)Vlcg>
- Pign: Pign<em1(IMPC)Mbp>/Pign<em1(IMPC)Mbp>
- Mbd6: Mbd6<tm1.1(KOMP)Vlcg>/Mbd6<tm1.1(KOMP)Vlcg>
- Neu1: Neu1<tm1Adz>/Neu1<tm1Adz> PMID:12023988
- Birc6: Birc6<tm1Nai>/Birc6<tm1Nai> PMID:15300255; Birc6<em1(IMPC)Ccpcz>/Birc6<em1(IMPC)Ccpcz>
- Pccb: Pccb<tm1.1(KOMP)Vlcg>/Pccb<tm1.1(KOMP)Vlcg>
- Col27a1: Col27a1<em1(IMPC)Mbp>/Col27a1<em1(IMPC)Mbp>; Col27a1<em1(IMPC)Mbp>/Col27a1<+>
- Pygo2 (pygopus 2): Pygo2<tm1b(EUCOMM)Wtsi>/Pygo2<tm1b(EUCOMM)Wtsi>
- Hoxb4: Hoxb4<tm1Nrm>/Hoxb4<tm1Nrm> PMID:11518511
- Brap: Brap<em1(IMPC)Mbp>/Brap<+>
- Smg9 (SMG9 nonsense mediated mRNA decay factor): Smg9<em1(IMPC)J>/Smg9<em1(IMPC)J> PMID:27018474
- Tbx3: Tbx3<tm2.1Moon>/Tbx3<tm2.1Moon> PMID:22203979
- Samd1: Samd1<tm1Pfi>/Samd1<tm1Pfi> PMID:36810619
- Invs: Invs<em1(IMPC)Bay>/Invs<em1(IMPC)Bay>
- Eya4: Eya4<tm1b(KOMP)Wtsi>/Eya4<+>; Eya4<tm1b(KOMP)Wtsi>/Eya4<tm1b(KOMP)Wtsi>
- Btaf1: Btaf1<m1Fme>/Btaf1<m1Fme> PMID:21419221; Btaf1<m1Fme>/Btaf1<Gt(RRF308)Byg> PMID:21419221
- Ps: Ps/Ps PMID:4309830
- Nsa2: Nsa2<em1(IMPC)Mbp>/Nsa2<+>
- Chy6: Chy6/Chy6<+> PMID:12644183
- Pdgfc: Pdgfc<tm1Nagy>/Pdgfc<tm1Nagy> PMID:15361870
- Ramp2: Ramp2<tm1Kmca>/Ramp2<tm1Kmca> PMID:18097475; Ramp2<tm1.1Tash>/Ramp2<tm1.1Tash> PMID:18097473
- Mb: Mb<tm1Wlm>/Mb<tm1Wlm> PMID:11304494
- Rai14: Rai14<em1(IMPC)J>/Rai14<em1(IMPC)J>
- Tbx20: Tbx20<tm1Akis>/Tbx20<tm1Akis> PMID:15901664
- Rasip1: Rasip1<tm1.1Oncl>/Rasip1<tm1.1Oncl> PMID:21396893; Rasip1<tm1.1Wye>/Rasip1<tm1.1Wye> PMID:23886837
- Mllt10: Mllt10<em1(IMPC)Mbp>/Mllt10<em1(IMPC)Mbp>
- Nr5a2: Nr5a2<tm1Auw>/Nr5a2<+> PMID:17670946
- Fgf8: Fgf8<tm1Mrc>/Fgf8<tm3Mrc> PMID:14623825
- Sox4: Sox4<tm1.1Vlf>/Sox4<tm1.1Vlf> PMID:18064674
- Fgfr1op2: Fgfr1op2<em1(IMPC)Mbp>/Fgfr1op2<em1(IMPC)Mbp>
- Tgfb1 (transforming growth factor, beta 1): Tgfb1<tm1N>/Tgfb1<tm1N> PMID:7600998
- Map3k7: Map3k7<Gt(XB444)Byg>/Map3k7<Gt(XB444)Byg> PMID:16556914
- Ep300: Ep300<tm1Reck>/Ep300<+> PMID:14517255
- Tdo2: Tdo2<tm1b(KOMP)Mbp>/Tdo2<tm1b(KOMP)Mbp>
- Enpp2: Enpp2<tm1.1Whm>/Enpp2<tm1.1Whm> PMID:16782887
- Bicc1: Bicc1<em1(IMPC)Mbp>/Bicc1<em1(IMPC)Mbp>
- Gjc1: Gjc1<tm1.1(KOMP)Vlcg>/Gjc1<tm1.1(KOMP)Vlcg>
- Snx27: Snx27<tm1b(KOMP)Wtsi>/Snx27<tm1b(KOMP)Wtsi>
- Abca5: Abca5<tm1Akya>/Abca5<tm1Akya> PMID:15870284
- Ncor1: Ncor1<tm1Rsd>/Ncor1<tm1Rsd> PMID:11030619
- Ptk2 (PTK2 protein tyrosine kinase 2): Ptk2<tm1Heen>/Ptk2<tm1Heen> PMID:19776009
- Pja2: Pja2<tm1.2Afel>/Pja2<tm1.2Afel> PMID:38379085
- Fcgr2b: Fcgr2b<tm1Ttk>/Fcgr2b<tm1Ttk> PMID:10981970
- Sptbn1: Sptbn1<tm1a(EUCOMM)Wtsi>/Sptbn1<tm1a(EUCOMM)Wtsi> PMID:23870131
- Jun: Jun<tm1Wag>/Jun<tm1Wag> PMID:8371760; Jun<em1(IMPC)Mbp>/Jun<+>; Jun<em1(IMPC)Mbp>/Jun<em1(IMPC)Mbp>
- Gli2: Gli2<tm1Alj>/Gli2<tm1Alj> PMID:9006072
- Slc25a1: Slc25a1<em1(IMPC)Kmpc>/Slc25a1<em1(IMPC)Kmpc>
- lrm2: lrm2/lrm2 PMID:19235720
- Pla2g3: Pla2g3<tm1Murm>/Pla2g3<tm1Murm> PMID:23624557
- Wt1: Wt1<tm1Jae>/Wt1<tm1Jae> PMID:8395349
- Ripk1: Ripk1<tm1Led>/Ripk1<tm1Led> PMID:9529147
- Tbx1: Tbx1<m1H>/Tbx1<m1H>; Tbx1<em1(IMPC)Mbp>/Tbx1<em1(IMPC)Mbp>
- Wasf2: Wasf2<tm1Tta>/Wasf2<tm1Tta> PMID:12879075
- Pgap2: Pgap2<clpex>/Pgap2<tm1a(EUCOMM)Wtsi> PMID:31232685
- lrm1: lrm1/lrm1 PMID:19235720
- Mapk6: Mapk6<em1(IMPC)Mbp>/Mapk6<em1(IMPC)Mbp>
- Cep83: Cep83<tm1.1(KOMP)Vlcg>/Cep83<tm1.1(KOMP)Vlcg>
- Bloc1s2: Bloc1s2<tm1.1(KOMP)Mbp>/Bloc1s2<tm1.1(KOMP)Mbp>
- Rbm45: Rbm45<em1(IMPC)J>/Rbm45<em1(IMPC)J>
- S1pr1: S1pr1<tm1Rlp>/S1pr1<tm1Rlp> PMID:11032855
- Nfat5: Nfat5<tm1Skc>/Nfat5<tm1Skc> PMID:21765887
- Faf2: Faf2<em1(IMPC)Mbp>/Faf2<+>
- Epor: Epor<tm1Jae>/Epor<tm1Jae> PMID:10409505
- Rb1cc1: Rb1cc1<tm1.2Guan>/Rb1cc1<tm1.2Guan> PMID:17015619
- Rapgef1: Rapgef1<Gt(pGT1.8geo)5Pgr>/Rapgef1<Gt(pGT1.8geo)5Pgr> PMID:12466202
- Sox2: Sox2<tm3(TK)Hoch>/Sox2<+> PMID:21982232
- Ift54: Traf3ip1<em1(IMPC)Bay>/Traf3ip1<em1(IMPC)Bay>
- Ltb4r2: Ltb4r2<tm1Tksh>/Ltb4r2<tm1Tksh> PMID:23624557
- Msi1: Msi1<tm1Okn>/Msi1<tm1Okn> PMID:12407178
- Pskh1: Pskh1<tm1b(EUCOMM)Wtsi>/Pskh1<tm1b(EUCOMM)Wtsi>
- Gjb3: Gjb3<tm1.1(KOMP)Vlcg>/Gjb3<tm1.1(KOMP)Vlcg>
- Ptgdr2 (prostaglandin D2 receptor 2): Ptgdr2<tm1Tasa>/Ptgdr2<tm1Tasa> PMID:23624557
- Setd2: Setd2<tm1Zhch>/Setd2<tm1Zhch> PMID:20133625
- Rnaseh2b: Rnaseh2b<tm1a(EUCOMM)Wtsi>/Rnaseh2b<tm1a(EUCOMM)Wtsi> PMID:22802351
- Myog: Myog<tm2Whk>/Myog<tm2Whk> PMID:10075840; Myog<tm1Whk>/Myog<tm2Whk> PMID:10075840
- Elavl1: Elavl1<tm1b(EUCOMM)Hmgu>/Elavl1<tm1b(EUCOMM)Hmgu>
- Tctn3: Tctn3<tm1.2Blnw>/Tctn3<tm1.2Blnw> PMID:28800946
- Ewsr1 (Ewing sarcoma breakpoint region 1): Ewsr1<tm1b(EUCOMM)Wtsi>/Ewsr1<+>; Ewsr1<tm1b(EUCOMM)Wtsi>/Ewsr1<tm1b(EUCOMM)Wtsi>

Further genes annotated to more specific terms (266):
Tcf7l1, Tpm1, Cyfip2, Nfkbiz, Cep164, Bcr, Dnm1l, Dnmt3l, Slc20a2, Tdg, Zfpm2, Tal1, Sox7, Tulp4, Foxp1, Kat6a, Shox2, C2cd3, Flg, Epcam, Ece1, Igf1r, Mir1a-2, Nup133, Prg4,
H13, Pecam1, Rictor, Foxm1, Jmjd6, Ift57, Atp11a, Adamts3, Rnf7, Rad51d, Adcy9, Atg16l1, Vegfc, Cflar, Sh3pxd2a, Kdm6a, Zfpm1, Grk2, Por, Stat1, Setd5, Ift46, Slc13a4, Ssr2, Tfrc,
Dsg4, Il6st, Fasl, Cplane1, Ptpn11, Hacd2, Bicra, Ltap1, B9d2, Cep20, Sirt1, Foxh1, Myo9a, Ppp1r13b, Atp2a2, Nfatc3, Ighmbp2, Set, Tbk1, Srgap3, Mapk7, Lpar4, Gorab, Arf6, Pnpla2,
Bloc1s6, Ngfr, Foxc1, Fbxw7, Blite, Npr1, D930028M14Rik, Ntf3, Ate1, Gm5544, Kif3a, zoef, Cirsr, Tbx5, Myl7, Rpgrip1l, Chrd, Polb, Mrtfa, Actn4, Aqp4, Unk, Tbx2, Apela, Mib1,
Gjb2, Prdx6, Cd14, Dpp4, Pierce1, Upk1a, Ptgs2, Cop1, Inpp5d, Mmp9, aol, l4Jus12, Foxc2, Ahr, Aplnr, Zfand5, Csnk2a1, Raph1, Tent5c, Dync2li1, Cxadr, Traf6, Dll4, Fas, Ift38,
Parva, koro, Adam17, Dph1, Bpnt1, Mme, linio, Rev3l, Fes, Rit1, Rdh10, Chd2, Npat, Nos3, Pdpn, Eng, Foxf2, Relb, Ptpn14, Tsc1, Has2, Galt, Xpnpep1, Dbnl, Nodal,
Nat8f5, Morf4l1, Itgav, Adtrp, l4Jus25, Numb, Myocd, Plat, Dnaaf2, Pdgfrb, m51206CHubr, Wnk1, Angpt2, m596223Hubr, Pdzk1, Pcnt, Ube4b, Disp1, Timp3, Slc1a2, cerbo, Sc5d, Zmynd10, Slc38a2, Pak1ip1,
Flrt2, Asah1, Cav1, Hmgxb3, Epha3, Lztr1, Chtop, Wbp11, Crk, Il17ra, Spag17, Prmt7, 2700049A03Rik, Casz1, Flvcr1, Ehbp1l1, Pth1r, Ccm2, Coro1c, Fbxl5, Pibf1, Runx1, Prrc2b, Mybphl, Ift140,
Aip, Pdgfb, Clu, Tbx4, Trim45, Zap70, Naca, Cdh2, Lhx2, Styxl2, E2f3, Arid2, Morc2a, 4933427D14Rik, Xpa, Cfap53, Col4a2, Bmp10, Hlx, Kifbp, Smad7, Ptger4, Ptprb, Nsun2, Podxl,
Hira, Sympk, Lmna, Erg, Rad23b, Tcea1, Adipoq, Hepacam, Ids, exf, Hba, Pkn2, Bag3, Kmt2a, mslsHubr, Trp73, Cfl1, Mymx, Pcbp2, Notch2, Sos1, Ago2, Brd2, Thim, Tlr4,
Gnasas1, Sharpin, Ttn, Map3k20, scpt, Nlrp6, Cdk13, Smo, Dusp1, nevo, Kras, Ptpn6, Ace2, Syk, Copa, Hey2

Identifier: MP:0001785
Synonyms: oedema
Parent terms: is a abnormal fluid regulation
Child terms with annotated genes: skin edema (59); pericardial edema (85); periorbital edema (9); hydrops fetalis (59); joint swelling (8); extremity edema (9); intestinal edema (12); lymphedema (11); pulmonary edema (38); optic nerve swelling (1); cerebral edema (9); cardiac edema (20); generalized edema (5); retropharyngeal edema (2); retropleural edema (9); subcutaneous edema (47)
